Organism: Homo sapiens
Source: DISEASES (Jensen lab), knowledge channel; confidence from 1 to 5

Genes annotated directly (1):
- RANBP2 (RAN binding protein 2): confidence 5, MedlinePlus

Term: acute necrotizing encephalitis
Identifier: DOID:5222
Synonyms: acute necrotizing encephalitides
Parent terms: is a encephalitis
